Organism: Mus musculus
Source: Gene Ontology annotations
Aspect: biological process
Evidence codes: IDA direct assay; IGI genetic interaction; IMP mutant phenotype; ISO sequence orthology

Genes annotated directly (7):
- Ctss (cathepsin S): involved in, IDA PMID:22864553; ISO
- Edn1 (endothelin 1): involved in, ISO (has input Trpa1) PMID:30990108
- Ednra (endothelin receptor type A): involved in, ISO (has input Trpa1) PMID:30990108
- Ikbkb (inhibitor of kappaB kinase beta): acts upstream of or within, IGI with Nedd4l PMID:18981174
- Nedd4l (neural precursor cell expressed, developmentally down-regulated gene 4-like): acts upstream of or within, IGI with Ikbkb PMID:18981174
- Pirt (phosphoinositide-interacting regulator of transient receptor potential channels): acts upstream of or within, IMP (has input Trpv1) PMID:18455988; IMP (occurs in dorsal root ganglion) PMID:18455988
- Stac (src homology three (SH3) and cysteine rich domain): involved in, IMP PMID:27149520

Genes annotated directly: involved in, ISO (5):
- Hcn1 (hyperpolarization activated cyclic nucleotide gated potassium channel 1)
- Ntsr1 (neurotensin receptor 1)
- Asic2 (acid-sensing ion channel 2)
- Adrb1 (adrenergic receptor, beta 1)
- Kcnj11 (potassium inwardly rectifying channel, subfamily J, member 11)

Further genes annotated to more specific terms (36):
Amigo1, Asph, Atpsckmt, Bmp4, Cacna2d1, Cacnb3, Cacnb4, Casq1, Cracr2a, Ehd3, Fgf13, Fgf14, Gper1, Kcna1, Kcnc1, Kcnc2, Kcne1, Kcne2, Kcne3, Kcnk3, Kif5b, Lrrc26, Lrrc38, Lrrc52, Lrrc55,
Nipsnap2, Plcg2, Prkg1, S100a1, Scn1b, Snap25, Stac2, Stac3, Stim1, Stim2, Stimate

GO term: positive regulation of cation channel activity
Any process that activates or increases the frequency, rate or extent of cation channel activity.
Identifier: GO:2001259
Synonyms: positive regulation of cation diffusion facilitator activity; positive regulation of nonselective cation channel activity
Parent terms: is a positive regulation of ion transmembrane transporter activity; is a positive regulation of cation transmembrane transport
Child terms with annotated genes: positive regulation of store-operated calcium channel activity (8); positive regulation of voltage-gated calcium channel activity (14); positive regulation of large conductance calcium-activated potassium channel activity (1); positive regulation of voltage-gated potassium channel activity (10); positive regulation of voltage-gated sodium channel activity (4); positive regulation of proton-transporting ATP synthase activity, rotational mechanism (1)
